# SOWAHC

Organism: Homo sapiens
Source: miEAA, NPInter mature

microRNAs (24):
- hsa-miR-103a-2-5p
- hsa-miR-106a-3p
- hsa-miR-106b-3p
- hsa-miR-107
- hsa-miR-142-3p
- hsa-miR-15a-3p
- hsa-miR-15b-3p
- hsa-miR-16-1-3p
- hsa-miR-17-3p
- hsa-miR-193b-3p
- hsa-miR-195-3p
- hsa-miR-204-5p
- hsa-miR-20a-3p
- hsa-miR-20b-3p
- hsa-miR-211-5p
- hsa-miR-340-3p
- hsa-miR-424-3p
- hsa-miR-497-3p
- hsa-miR-519d-3p
- hsa-miR-520f-3p
- hsa-miR-526b-3p
- hsa-miR-5590-3p
- hsa-miR-6838-5p
- hsa-miR-93-3p
